Organism: Homo sapiens
Source: miEAA, NPInter precursor

microRNAs (1):
- hsa-mir-30c-1

microRNA set: PDCD2L
